Relations of Saccharomyces cerevisiae COG5 in curated interaction databases, through Pathway Commons

COG5 interacts with COG1 (IntAct/BioGRID) [PMID 15932880, 16429126, 16554755]; COG2 (IntAct/BioGRID) [PMID 11703943, 15932880, 16429126, 16554755, 18086915]; COG3 (IntAct/BioGRID) [PMID 15932880, 16429126, 16554755]; COG4 (IntAct/BioGRID) [PMID 15932880, 16429126, 16554755]; COG6 (IntAct/BioGRID) [PMID 15932880, 16429126, 16554755]; COG7 (IntAct/BioGRID) [PMID 15932880, 16429126, 16554755]; COG8 (IntAct/BioGRID) [PMID 11703943, 15932880, 16429126, 16554755]; NRP1 (IntAct) [PMID 16429126]; SSA1 (IntAct) [PMID 19536198]; SSA2 (IntAct) [PMID 16429126, 19536198].
COG5 is in a complex with COG1 (IntAct) [PMID 14681455, 16406524]; COG2 (IntAct) [PMID 14681455, 16406524]; COG3 (IntAct) [PMID 14681455, 16406524]; COG4 (IntAct) [PMID 14681455, 16406524]; COG6 (IntAct) [PMID 14681455, 16406524]; COG7 (IntAct) [PMID 14681455, 16406524]; COG8 (IntAct) [PMID 14681455, 16406524].